Organism: Homo sapiens
Source: Harmonizome dataset NURSA Protein Complexes
Set type: protein complex
Association: protein-protein complex associations by identification of protein in complex recovered using IP-MS
Measurement: protein complex by immuno-precipitation followed by mass spectrometry

Genes (99):
POC5 GTF2I ZNF639 RBBP5 ZBTB2 PTBP1 PCMTD1 TRIP13 CTBP1 TUBB MECOM ESS2 HLTF EXOC4 CUTA PCBP2 C10orf88 TKT NUP93 EEF2K OGT PCBP1 CCT4 VASP MAP2K1
DYNC1H1 ACTG1 PLOD1 ANLN HDAC1 DDB1 RPS4X WDR82 C4B CLASP2 RPRD2 MED12 RPLP0 PPFIA4 TUBA1B FYCO1 USP28 U2AF1 ENAH ASXL2 DIDO1 PPP1CB KDM1A FHL3 NKRF
FABP5 ATRX CCAR2 TBC1D10C HCFC1 GRIPAP1 KPNB1 TRIM28 U2AF2 MAD1L1 PSMB6 KNSTRN DSP SPAG5 CXXC1 WDR5 KIF11 GBF1 GATAD2B VIM CCT3 ARHGEF2 HSP90AB1 TYW3 SETD1A
GATAD2A TRIM21 TUBB4B AHNAK PLOD2 DVL3 HSPA5 PLOD3 LMNA HSPA8 NF1 DAXX PUF60 KIF23 MYO1E DCD XRN2 GAPDH PCMTD2 KIF2C TP53BP1 TUBA4A TARBP1 RACGAP1

Gene list: BL6497 (EVI1)
